Organism: Drosophila melanogaster
Source: Gene Ontology annotations
Aspect: biological process
Evidence codes: ISS sequence or structural similarity

Genes annotated directly (1):
- Tango14 (Transport and Golgi organization 14): involved in, ISS

GO term: dolichyl diphosphate biosynthetic process
The chemical reactions and pathways resulting in the formation of dolichyl diphosphate, a diphosphorylated dolichol derivative.
Identifier: GO:0006489
Synonyms: dolichyl diphosphate anabolism; dolichyl diphosphate biosynthesis; dolichyl diphosphate formation; dolichyl diphosphate synthesis
Parent terms: is a phospholipid biosynthetic process; part of dolichol-linked oligosaccharide biosynthetic process
